Set: Purine Nucleotide Metabolic Process (GO:0006163)
Species: Homo sapiens
Database: Enrichr library GO Biological Process 2026
Set type: genes annotated to a Gene Ontology biological process
Resource: http://www.geneontology.org/

Genes (32):
NADK2, PRPS1L1, DNPH1, PFAS, KMO, VCP, FMO2, PRPS1, IDH2, FHIT, ME1, AMPD2, HPRT1, MDH1, GART, NOCT, GUK1, PRPSAP1, MDH1B, NUDT15, NOX1, PPAT, IDH1, GPD1L, NT5C1B,
PRPS2, PC, SLC4A7, G6PD, PRPSAP2, ADSL, MTHFD1
